Organism: Homo sapiens
Source: GenCC gene-disease validity submissions

Genes (1):
- GREB1L (GREB1 like retinoic acid receptor coactivator): moderate (autosomal dominant, Ambry Genetics); limited (autosomal dominant, Ambry Genetics); definitive (autosomal dominant, Illumina) PMID:28739660 PMID:29100090; strong (autosomal dominant, Labcorp Genetics (formerly Invitae)) PMID:29100090 PMID:29100091; 2 more

Disease: renal hypodysplasia/aplasia 3
Identifier: MONDO:0024520
